Gene set: Ganglioside GQ1c (d18:1/18:1(9Z))
Species: Homo sapiens
Database: Harmonizome dataset HMDB Metabolites of Enzymes
Link: http://www.hmdb.ca/metabolites/HMDB11952
Set type: metabolite
Association: protein-metabolite associations by manual literature curation
Measurement: association by literature curation

Genes (39):
- GBA2 (glucosylceramidase beta 2)
- PIGG (phosphatidylinositol glycan anchor biosynthesis class G (EMM blood group))
- CD1E (CD1e molecule)
- PIGQ (phosphatidylinositol glycan anchor biosynthesis class Q)
- B3GNT5 (UDP-GlcNAc:betaGal beta-1,3-N-acetylglucosaminyltransferase 5)
- PIGZ (phosphatidylinositol glycan anchor biosynthesis class Z (Gwada blood group))
- PIGL (phosphatidylinositol glycan anchor biosynthesis class L)
- CD1D (CD1d molecule)
- CD1A (CD1a molecule)
- CD1B (CD1b molecule)
- PIGC (phosphatidylinositol glycan anchor biosynthesis class C)
- PIGX (phosphatidylinositol glycan anchor biosynthesis class X)
- GPAA1 (glycosylphosphatidylinositol anchor attachment 1)
- PIGB (phosphatidylinositol glycan anchor biosynthesis class B)
- PLEKHA8 (pleckstrin homology domain containing A8)
- B3GALT5 (beta-1,3-galactosyltransferase 5)
- PIGW (phosphatidylinositol glycan anchor biosynthesis class W)
- GLTP (glycolipid transfer protein)
- PIGH (phosphatidylinositol glycan anchor biosynthesis class H)
- PIGA (phosphatidylinositol glycan anchor biosynthesis class A)
- LBP (lipopolysaccharide binding protein)
- PIGT (phosphatidylinositol glycan anchor biosynthesis class T)
- PIGU (phosphatidylinositol glycan anchor biosynthesis class U)
- PIGV (phosphatidylinositol glycan anchor biosynthesis class V)
- PIGP (phosphatidylinositol glycan anchor biosynthesis class P)
- GBGT1 (globoside alpha-1,3-N-acetylgalactosaminyltransferase 1 (FORS blood group))
- GLTPD2 (glycolipid transfer protein domain containing 2)
- PIGO (phosphatidylinositol glycan anchor biosynthesis class O)
- NPC2 (NPC intracellular cholesterol transporter 2)
- CD1C (CD1c molecule)
- PIGM (phosphatidylinositol glycan anchor biosynthesis class M)
- PIGF (phosphatidylinositol glycan anchor biosynthesis class F)
- PLEKHA8P1 (pleckstrin homology domain containing A8 pseudogene 1)
- GM2A (ganglioside GM2 activator)
- PIGS (phosphatidylinositol glycan anchor biosynthesis class S)
- PIGK (phosphatidylinositol glycan anchor biosynthesis class K)
- PIGY (phosphatidylinositol glycan anchor biosynthesis class Y)
- CPTP (ceramide-1-phosphate transfer protein)
- PIGN (phosphatidylinositol glycan anchor biosynthesis class N)
